Gene list: PMC5550424-41467 2017 212 MOESM4 ESM.xlsx-Hematlas-Genesets-CDK1 CDK1
Species: Homo sapiens
Database: Enrichr library Rummagene kinases
Study: PMC5550424
Set type: gene sets mined from supplementary tables of open-access papers
Resource: https://rummagene.com/

Genes (137):
ABCA5, ABCD2, ABCE1, ABCG2, ABI2, ACP3, ACSM3, ADAM22, ADAM33, ADAMTS19, ADAP1, ADGRG6, AHSP, AKAP8, AMIGO2, ARHGEF3, ARX, ASXL1, ATP2C1, BAALC, BABAM2, CCR2, CCR7, CD14, CD163,
CD247, CD3D, CDA, CEACAM1, CEACAM5, CEACAM6, CEACAM7, CHST15, CLEC1B, CPA3, CR2, CST7, CTNNBL1, CTSD, DLG3, DOCK4, EGR2, ELANE, EPCAM, EZR, FBN1, FEN1, FGF13, FNDC3B, FPR1,
FSCN1, GASK1B, GATA1, GYPA, GYPB, GYPE, GZMB, GZMH, HGF, IFRD2, IGFBP7, IL5RA, JAK3, KANK2, KCNH2, KIAA0930, KLRB1, KLRC1, KLRC4, KLRC4-KLRK1, KLRK1, LARP1, LY86, MAGED1, MAN1A1,
MECOM, MEST, MMRN1, MPO, MRPS15, MS4A1, NCAM1, NDN, NELL2, NFKBIZ, NPR3, OXTR, P2RY2, PDIA5, PEX12, PLA2G7, PLPP3, PON2, POU2AF1, PPP1R10, PSG1, PSG3, PSG4, PSG6, PSG7,
PSG8, PSG9, PTGER1, PTPRD, RAP1GAP, RARRES1, RCN2, REEP5, RIF1, RUNX1T1, S1PR5, SELENBP1, SELENOP, SELENOS, SIRPA, SIRPB1, SIRPG, SLC35D3, SMPDL3A, SPARC, ST3GAL5, STK25, TACC3, TANK, TGFBI,
THBS1, THSD7A, THY1, TMCC2, TNFRSF13C, TP73, TPM2, UBE2C, VPREB1, VWF, WFS1, ZBTB16
